Diamond-Blackfan anemia 3
Rattus norvegicus, Rat Genome Database disease ontology annotations

A Diamond-Blackfan anemia that has material basis in heterozygous mutation in the RPS24 gene on chromosome 10q22.3.

Identifier: DOID:0111887
Synonyms: DBA3; RPS24-RELATED CONDITION; RPS24-related Diamond-Blackfan anemia
Parent terms: is a autosomal dominant disease; is a Diamond-Blackfan anemia
Evidence codes: ISO sequence orthology

Genes annotated directly (1):
- Rps24 (ribosomal protein S24): ISO from CTD; ISO from OMIM; ISO from ClinVar PMID:17186470
